Organism: Homo sapiens
Source: Harmonizome dataset GDSC Cell Line Gene Expression Profiles
Set type: cell line
Association: gene-cell line associations by differential expression of gene across cell lines
Measurement: gene expression by microarray

High expression (209):
POP1, GUCA1A, RPGRIP1, SYN2, CA4, SLC13A4, RFC1, GSG1, VRK1, WBP11, HOMER2, SMAD5, BCO1, NEUROG1, PCDH8, DMXL1, TBR1, VASH1, IMPG2, SSBP3, ANKRD46, NEFM, CRX, TRIM58, PDE6H,
MCC, DISC1, SLC1A7, NRL, MYOT, GNB3, UBR5, CDR2, TBCE, ELAVL2, RFPL1, NEFH, SFTPD, PPP1CC, AARSD1, NNAT, HLX, PCBP4, ARHGAP32, MAPK3, L1TD1, GIP, TRPM3, DNMBP, PTPN13,
GABRA5, TPD52, CCS, AANAT, PLPPR4, MED4, BLMH, SLC30A10, NPR3, CBLN1, GPATCH2, SDC2, SNUPN, SEMA6D, RNF8, SLC22A8, PIKFYVE, PLP1, IPO5, LOC441204, NT5C2, PRDX6, GUCY1A2, RIDA, RPE65,
STX18, KAT7, PIP4K2A, SMAP1, PIWIL2, ARHGAP28, AKAP5, SMNDC1, P2RY1, PDIA2, FOXG1, BICD1, AP3B1, ENY2, CPSF6, GALNT10, RBM12B, SMAD9, CACNB2, TPX2, TTR, LRRTM2, ATP2C1, SORBS2, CHN2,
ZBTB10, KIF1B, DDB1, ERC2, KCNB2, DHX9, ARHGDIG, WFDC1, FZD7, SPATS2L, APOA2, PDC, PALMD, PDPN, TYRO3, WASF3, IL11RA, RAD54B, INPP4A, GPX3, PPM1D, CDHR1, FZD5, ISOC1, MAB21L2,
STAU2, MARCHF7, GABRA1, ZFPM2, TBCC, RSL1D1, RFPL2, MAB21L1, NYNRIN, ARL4D, MTDH, NUDT4, MYC, TERF1, PSMB5, PFDN2, ENAH, CYP27B1, LRRN2, RAD51C, ADAMTS8, RMDN1, CCT3, DPYD, SFPQ,
PQBP1, PROM1, TMEM97, NSMCE2, TMEM177, FKBP3, KIF21B, HDAC5, PSMD14, SDK2, AQP1, NUCLEOLIN, TBL1Y, TMCC2, SCAMP1, INTS8, CPLX3, MYL4, MUC16, ZSCAN5A, RRP1B, SPTBN2, PARP1, CACNA1G, SH3BP5,
RIOX2, RABGAP1L, RAMP2, ARSF, RFPL1S, EIF2AK3, GRM1, ACOX2, HBQ1, CUX2, POGK, AP3B2, MRPS28, CSTF3, TAC3, UNC5C, RPRM, NFIB, TMEM11, SLITRK3, PRDX1, ZNF536, TBX1, USP2, MFAP3L,
BRDT, AMBN, PLAAT1, MDN1, SLC25A32, CSPG5, SNRPF, PRAME, SAG

Low expression (396):
FPGT, MMACHC, GIMAP5, BCL7B, HAP1, VPS50, LRRC8E, IKBKE, CLCF1, SMURF1, SPAG11B, RAB22A, RBL2, GPS2, CLCN4, USP18, RDH5, TXK, RAB32, CD84, FGF14, PTK2B, CCDC71, HLA-DOB, SLC7A9,
HLA-F, M6PR, KRT31, SLC6A7, UPK3B, S100A11, PI3, TNFRSF10C, E2F4, EPHA5, SCN1B, LRAT, COG5, BTNL3, KCNJ16, MUC7, RPS6KA2, DEFA5, TMEM40, RXFP3, PSMB9, SERPINB1, DRD5, TPSG1, ZP4,
SERPINB6, CHRD, MOSPD3, UGT1A6, PGLYRP4, AP1S1, RAB9BP1, LOC145678, ELAPOR1, ZNF157, ZNF12, LHX5, DGKG, SSTR5, POU2F2, MKRN1, PADI3, FAM90A1, WDR25, CYP11B2, LPP, SLC2A4, SEC24D, SPP1, PHLDA2,
SLC9A7, HPX, OR7A17, SIGLEC7, PCDH7, OR1F1, F2, AP5Z1, EFCAB14, DAO, BCAN, ATP11A, ANGPT1, HLA-G, INE1, GFI1B, FCGR2A, GCG, HOXB7, KBTBD2, HFE, SLC7A4, TNFAIP2, VAMP5, PRPS1L1,
PRDM11, SYT13, CXCR6, NUDCD3, FASTK, TLR6, PITX3, HCG26, ADM, ODF1, IFI16, SLC17A4, SERPINA6, PPP3CC, C4BPB, WWP2, NDST4, PREX2, UCP1, PCDH17, CEACAM5, AREG, PAX8, EIF2AK1, GRIN2D,
CSRP1, RAB36, DOC2B, DTX2P1-UPK3BP1-PMS2P11, NPAS2, ALG13, CCND1, TRANK1, LCN1, SEPTIN7, OGDH, PFKFB2, HLA-E, USH1C, MUSK, LCAT, TRADD, MOGAT2, FBXO4, NXF3, ISLR, NRG2, GNB2, ST7, CSF2,
OR7A5, TMEM106B, LPXN, BUD31, MCTP2, SH3TC2, SPTB, SLC34A1, SLC17A3, VDR, ZCWPW1, AVPR1B, KRTAP4-7, FPR2, FLII, TPTE, TAP1, TRIM26, CRYBA4, BET1, KRIT1, PMS2P2, SLC12A9, GPX5, ENOX2,
BAHCC1, PCDHGA9, ADAT1, PZP, POLR2J, MTERF1, CDKN1C, MYO15B, MMP27, RNF43, HLA-C, KCNH4, ANXA9, SLCO1C1, PSME3IP1, CHAD, GUCA1B, POU2F3, ADAMDEC1, POLR2C, CHPF2, BANK1, FCGBP, OR2C1, TCAP,
LIFR, IKBKG, DNAJB6, SH2D3C, ZG16, POR, RGS4, GPC1, ZFHX2, KIR3DL2, RORB, SLC10A3, FOXJ1, SLAMF8, FOXI1, CYB5R2, JPH2, BUD23, H2AJ, CXCR3, KCNMB1, PILRB, LINC00652, CYP2C19, LTB4R,
GPR20, ING3, CLDN16, ABCB11, HCRTR2, HERC6, MXRA5, TBXT, RBM48, ELK1, ADGRE5, TOR1B, CA8, CHD2, CCDC93, TSPAN32, CYTIP, RNF216, RPL10L, KCNC3, TMEM143, ZNF767P, OTOR, TOM1L2, CLDN17,
PPIA, RAB4B, OR10H3, ARL2BP, CDH9, RPH3AL, SGCE, NOS1, TRIM25, GATAD1, CACNG1, MMP17, PTTG1IP, BPIFA1, SEMA3E, TF, KRT4, TMPRSS3, RCAN1, GLB1L, SLC22A13, CRYGB, HLA-B, STYXL1, COL15A1,
EPM2AIP1, CAB39L, MMP7, HTR2B, POT1, WNT4, HLA-A, NDEL1, IFNG, RASL12, ADRB3, SLC13A2, ZNF611, BIN3, ADAMTS12, OLR1, TM6SF2, STX7, SELP, DUSP6, COX4I1, TMEM100, PDHA2, KIAA1661, SIGLEC6,
CLDN7, SH2B3, FCN1, ZNHIT1, ERBIN, GPR32, KRT37, HOXA4, DUSP2, SLCO2B1, ZNF460, PSMB8, CXCL6, DHRS9, P2RY13, PYCARD, CRCP, HBP1, SKAP2, EVX1, VIPR1, ITK, TK2, PIR, PPP1R3D,
GML, ZDHHC7, RCE1, OR5I1, KCNQ1DN, EPPIN, UPK3A, PMS2P3, CLCA2, BRINP2, PCDHGC3, TAF7L, AMFR, GABBR1, PLAAT4, MYH11, MIA, CHST11, PF4, GJB5, RHCG, TNFRSF1B, FAM111A, GLG1, TRIM66,
MAFK, CAMK2N1, RASGRF1, SIX5, CSTA, URGCP, MECP2, H3C7, KCNA2, CYP7A1, LOC155060, CHCHD2, ADAMTSL2, PLXNB1, PSG2, CTF1, ITGB3, DNM2, HAB1, ATP6V0D1, DDX4, P2RX6, ALAS2, TGOLN2, PKD2L2,
CABYR, PVRIG, NLRX1, ATP6V1F, NCKAP1L, TAS2R13, ALDH3B1, ATP6V1B1, PNPLA2, PLEKHA2, HLA-DRB4, AGMAT, P2RX2, BBS9, TGM5, SLCO1A2, FOXD3, AMT, MLH1, SERPINB8, ITPR2

Gene list: D-283MED
